GO term: positive regulation of ATP-dependent activity
Species: Gallus gallus
Database: Gene Ontology annotations
Description: Any process that activates or increases the rate of an ATP-dependent activity.
Identifier: GO:0032781
Synonyms: positive regulation of adenosinetriphosphatase activity; positive regulation of ATPase activity; up regulation of ATPase activity; up-regulation of ATPase activity; upregulation of ATPase activity
Parent terms: is a regulation of ATP-dependent activity; is a positive regulation of molecular function
Aspect: biological process
Evidence codes: ISA sequence alignment; ISS sequence or structural similarity

Genes annotated directly (2):
- ALDOB (aldolase, fructose-bisphosphate B): involved in, ISA PMID:2985560
- RGN (regucalcin): involved in, ISS
